Organism: Mus musculus
Source: Enrichr library ChEA 2022
Set type: target genes near binding peaks of a transcription factor in ChIP experiments
Resource: https://maayanlab.cloud/chea3/

Genes (2089):
Eif4g2, Cfdp1, Nrxn1, Tmem97, Agxt2, Nup35, Shisa3, Rnf32, Mettl13, Prkacb, Cdh11, Snx24, Sgms1, Chn2, Ak3, Enpp6, Stx2, Spata4, Mapkap1, Atp6v0a4, Negr1, Fggy, Unc5c, Hsd17b3, Blmh,
Snd1, Med4, Bckdhb, Pard3, Tspan3, Coq10b, Mmp16, Nrip1, Kitl, Mios, Dapl1, Map4k4, SPIN2A, Ppfibp1, Pkia, Hpcal1, Ica1, Thumpd3, Tifa, Nedd4, Dpp10, Map2k6, Tfec, C1qtnf9, Triml2,
Msrb2, Plin2, Cmtm7, Mylk, Gsdmc, Me2, Faf1, Aebp2, Hddc2, Fam3c, Pcyt1b, Cp, Dcp1a, Wnt2b, Bcl6, Zswim2, Gdf9, Camk2d, Ncoa1, Il33, Trub2, Prickle2, Serinc3, Wnt5b, P2rx7,
Flrt3, Stk11ip, Drc8, Slc31a1, Ston2, Masp1, Crnkl1, Ggh, Mab21l1, Tmem100, Dip2c, Tab2, Dlx1, Pdcd4, Lamc1, Rab7b, Plcxd2, Cd8a, Ntan1, Hnrnpa2b1, Snapc1, Myoz2, Map3k13, Arl4a, Sec13,
Harbi1, Fhdc1, Tle1, Sorbs3, Irak4, Kidins220, Fzd1, Ppib, Dab1, Ehhadh, Lbp, Asah1, Schip1, Pex14, Gfra1, Ncam1, Rtkn2, Slc39a8, Kcnj2, Sntb2, Eef1d, Fa2h, Acbd7, Csnk1d, Dyrk1a, Smox,
GBA3, Dcaf5, Axin2, Galnt5, Pdzd2, Cep78, Pabpc4l, Bace1, Klhl20, Bicc1, Fbxw11, Nap1l5, Bmp8a, Gadd45a, Mboat2, Abt1, Etv1, Klf6, Pccb, Bcas3, Mical3, Rab4a, Efemp1, Ascc1, Sorcs3,
Cxcl11, Gabra2, Ly6g6f, Ghr, Gadd45g, Sema4c, Oxct1, Aktip, Cntn1, Bicd1, Dnai2, Ttc12, Tmsb10, Zfand3, Gpam, Elmo1, Plxna2, Lrrc8c, Apobec4, Tut1, Gfra2, Lpl, Pfkp, Trub1, Ppp1r12a,
Cd164, Ccdc82, Nnmt, Ssx2ip, Gpcpd1, Trim9, Rad23b, Pdgfa, Tmem229a, Ptpn9, Tnfrsf19, Cnksr3, Rap1gds1, Taf2, Ppic, Msr1, Rps15a, Cyb561, Gpx5, Syt2, Adam19, Dusp19, Chp2, Celf2, Rrs1,
Snx1, Khdrbs2, Chsy1, Piwil1, Syn3, Sptlc2, Chac1, Chac2, Ntng1, Cetn3, Myo18a, Slc14a2, Cdkn2b, Stk35, Slc16a7, Hus1, Tril, Dlx2, Mgat4c, Plagl1, Rab11a, Plekhf2, Kcne4, Pcdh7, Dlx5,
Sema3d, Mfap5, Mphosph9, Rasa1, Ankrd50, Gja1, Arhgap24, Pcdh17, Timp3, Slc26a5, Sdc3, Ddr1, Cav1, Itga4, Pla2g3, Cobl, Atp6v1e2, Kcns2, Marcksl1, Slc45a1, Zfand5, Pcsk1, Ticam2, Fyttd1, Uchl3,
Senp6, Clint1, Timm17a, Akap6, Ddx20, Asb8, Synpo2, Epha5, Abca13, Lzts1, Trim29, Cbx5, Neto1, Padi6, Htr2b, Calcrl, Olfm3, Btrc, Smarce1, Cckar, Kcnt2, Zbtb43, Arsb, Chd6, Sall1,
Ano4, Abr, Dock8, Ndufs4, Mapt, Trim37, Iqcg, Tank, Cdh10, Spsb4, Sacm1l, Col3a1, Tfpi2, Arhgap15, Mcc, Agxt, Prlhr, Pten, Ctla4, Rtn1, Pdk1, Bmp4, Ntrk3, Gpr158, Opn5,
Npas1, Ppa2, Tcea1, Tra2b, Scara5, Sh3tc1, Lrrtm1, Pde4d, Lnpep, Prim2, Lrrc40, Eid1, Rfx7, Slc2a2, Ercc3, Flvcr2, B4galt1, Tdrd5, Psmg4, Tmc1, Arglu1, Pax1, Ctdspl2, Ipo9, Atg7,
Pard3b, Golga4, Csrp3, Hmox1, Mcoln3, Lmcd1, Fgf12, Trim72, Mapk8ip3, Papss2, Inpp5f, Yipf7, Reep3, Rassf2, Aqp8, Dstn, Trit1, Adam17, Ado, Tiam1, Bcl2l1, Scgn, Zbtb16, Akap1, Lin28a,
Nfkbia, Xkr4, Prpf40a, Snrpd1, St3gal3, Nr1i2, Cuedc1, Apaf1, Aph1b, Bcl2, Slc25a4, Tsg101, Mtus1, Spsb1, Dock9, Paqr3, Olig1, Dapk1, Numbl, Cfl1, Eya2, Gria3, Kcnk2, Eml1, Gfra4,
Apbb1, Spata2, Dmrt1, Arhgap5, Ttc39a, Efcab10, Ppp1r8, Mfsd6, Ssh2, St7, Sh2b2, Ube2d4, Pbx3, Cacng1, Snapc3, Arid4a, Dhx30, Trhde, Ptcd2, Kif5b, Eif3f, Tdrd3, Pde8b, Tmem126b, Abcb4,
Vav3, Arhgap25, Grhpr, Sod2, Raly, Wbp4, Hibch, Mdm2, Arl8b, Nars2, Sst, Slmap, Rhcg, Sema3e, Cdk14, C1d, Lyve1, Usp25, UGT1A3, Manba, Slc26a7, Rrn3, Ptges3, Pfdn1, Ankrd1,
Mgat5, Zcchc2, Stxbp3, Wipf1, Piwil2, Cnp, Nkx6-1, Zdhhc22, Sorcs1, Creb3l2, Ate1, Ptprq, Ubap1, Shisa6, Fastkd3, Rbp2, Fut8, Lap3, Fxn, Rab8b, Cnr1, Ntrk2, Gria2, Tnfsf13b, Cadm3,
Bhmt, Fbxo3, Prkce, Cd28, Ptprg, Pdgfc, Pgap1, Phactr2, Trpc4, Sh3kbp1, Tsen15, Srsf4, Psap, Syk, Nmur2, Fhit, Man1a, Vti1a, Acvr2a, Ap1b1, Dtwd2, Azgp1, Zmynd8, Coro1c, Alcam,
Pde1a, Pou3f3, Limch1, Fndc3a, Rraga, Pigm, Ttc29, Slc38a1, Prrg4, Dennd1a, Trak2, Cntn5, Lemd3, Tnfsf15, Klhl7, Lrrn3, Dcdc2c, Fbxo30, Slc24a2, Etf1, Epdr1, Kcnj3, Cspg4, B3galnt2, Sae1,
Rdh8, Tpo, Thsd7b, Cd96, Dcbld2, Dpy19l1, Ptprj, Gpr37, Ankmy2, Nrep, St18, Cmc1, Commd6, Slc9d1, Csnk1a1, P2rx4, Rs1, Nr5a1, Urm1, Qtman, Rpp40, Lin7a, Tead1, Ampd3, Chchd3,
Agpat4, Il6st, Asns, Acyp2, Hspa8, Xpr1, Acvr1, Ext1, Epb41l1, Necab1, Bmper, Mdm4, Arsj, Hace1, Sox13, Dpys, Mctp2, Mpzl1, Ptgfrn, Tbx3, Trak1, Slc1a1, Cinp, Zic5, Sipa1l2,
Ola1, Gcnt1, Gne, Slc41a2, Lamc2, Rad51d, Pik3ca, Csgalnact1, Npdc1, Dclk2, Gata3, Abcc4, Ptprz1, Thrb, Nck2, Nudt3, Fstl4, Rab8a, Irx6, Serp2, Cdc42bpa, Tnr, Stim1, Rnf144b, Bbs10,
Arf6, Cubn, Celf1, Kbtbd8, Bhlhe40, Tmcc3, Nln, P2rx2, Twf1, Ttbk2, Foxo3, Tecta, Cited2, Ikbke, Gca, Gabrg1, Ric8b, Npy2r, Fibin, Fyn, Cxadr, Dnajb4, Zeb2, Arhgap20, Tspyl4,
Srek1, Lrrtm2, Mapk1ip1l, Gpd2, Metap1, Pmp22, Rbm46, Nefl, Gemin6, Commd8, Acadl, Mtnr1b, Srgap1, Mylip, Asf1a, Cldn18, Fars2, Pth2r, Agr3, Pmaip1, Rasgrp3, Foxb2, Pdgfrl, Dld, Rfk,
Adarb2, Ephb1, Pou1f1, Chrd, Ccdc68, Trdmt1, Kcne2, Chchd6, Lrrc49, Tnrc6a, Gtf3c6, Casp3, Pkdcc, Ddx59, Ramp3, Usp32, Igf1r, Yipf5, Nckap1, Myl1, Tmem196, Fat1, Lrrc4, Tbc1d7, Cyp1a1,
Cyyr1, Sh3glb1, Serpine2, Lsamp, Rere, Tspan2, Kat7, Olfm4, Gpr88, Map3k1, Gad2, Enpp5, Clec3a, Mdga2, Sox10, Smyd3, Trim27, Spry3, Tnni3k, Tpra1, Cpvl, Cd200, Klf13, Frs2, Dnajc15,
Rras2, Hells, Lypd1, Ucp3, Dio2, Ncald, Pcdhgc5, Adam7, Syt4, Ano6, Tpd52, Slc24a3, Azin1, Wdfy3, Cdc42se2, Far1, Baalc, Nrxn3, Crem, Nrf1, Adra1b, Tubgcp5, Pde4b, Stard3nl, Lrrc1,
Hspa4, Rpe, Txndc11, Msc, Limd1, Rapgef2, Satb1, Chst11, Kpna1, Kel, Ccnh, Ubash3b, Exoc6b, Tmem86a, Spats2l, Osbp2, Picalm, Cldn5, Myo1e, Rsbn1, Aatf, Nudt4, Snx18, Ube2e2, Cyp24a1,
Irf2, Krt18, Pdk4, Srd5a1, Adsl, Tmem163, Sntg2, Bbox1, C1galt1, Tcerg1l, Dpyd, Saxo6, Cryz, Fam13a, Fam110b, Agps, Gatm, Dguok, Lmbr1, Dmrt2, Nrg2, Epb41l3, Kcnd3, Usp12, Daam1,
Ercc8, Vps53, Wdsub1, Scfd2, Slc17a6, Btc, St3gal6, Dhcr7, Cadps, Htr7, Omg, Atrn, Nudt12, Atxn10, Prkch, Spred1, Rnpc3, Bcl2l13, Tox, Slc6a6, Tlr4, Lca5, Nrbf2, Slc7a14, Rps6kc1,
Cdc40, Zc3h3, Lpar6, Cpe, Creb5, Pik3c3, Mecom, Nenf, Gpt2, Wdr89, Hspa4l, Tox3, Nus1, Lyst, Tmx1, A1bg, Vwa3a, Fgfrl1, Ptgs1, Rbpj, Spata19, Tgds, Nt5dc3, Ltbp1, Peli2,
Pdcl3, Map2k3, Ccnl1, Trpc3, Dis3l, Nfib, Xbp1, Lrrtm4, Kctd9, Rbfox1, Ppp2r2c, Nipal2, Myl12b, Muc15, Nrcam, Gas7, Sulf2, Gnl3, Amt, Etnk1, Igfbp7, Zbtb38, Mitf, Rapgef5, Ash1l,
Disp1, Trps1, Atp6v1g3, Ehmt1, Ccl28, Lmo7, Nr2f2, Tmprss5, Jam2, Ndufa10, Vcam1, Mocs2, Eef1a1, Mrpl46, Polk, Otud7b, Sema3a, Kpna4, Fut9, Olig3, Mcm6, Folh1, Fbxo32, Phlda1, Sos2,
Emp1, Kctd16, Fam181b, Tmeff2, Wwp2, Ddo, Ogfod1, Lgals12, Adam23, Hapln1, Htr2a, Tmem114, Nr4a2, Pafah1b2, Tm4sf20, Pde3a, Rab3gap2, Ncam2, Lrrc8b, Zfyve26, Irx3, Sim2, Clstn2, Rpe65, Cd81,
Gpr37l1, Bbx, Lrch1, Cx3cr1, Npm1, Nol4, Opcml, Ankrd40, Tns1, Ccdc112, Gabarapl1, Gbe1, Trpc6, Angpt1, Chst9, Bmpr2, Ap1ar, Sez6l, Cacng5, Cdk5rap2, Sag, Pou2f1, Fgl1, Etv3, Ap3m1,
Ppid, Samd4b, Fgf20, Pawr, Pipox, Mycn, Pmpcb, Kcnj15, Phlpp1, Ipcef1, Adora2b, Wif1, Spag16, Nhlrc2, Lancl1, Tbrg1, Fancl, Has2, B3galt1, Podxl, Mogat1, Wnt5a, Il1rl1, Ncoa4, Tnik,
Agr2, Nalcn, Akt3, Slc5a8, Sec61g, Cdh19, Asgr1, Kcnrg, Dhx35, Mmp7, Il20rb, Apob, Ddx1, Fam72a, Cdh13, G0s2, Syt1, Nsmce2, Naa38, Ppp2r1b, Jmjd1c, Cst3, Asb14, Myo1d, Abi1,
Tmem135, Ccny, Klhl25, Jph1, Slitrk3, Vps13b, Fank1, Gpr137b, Fen1, Rhobtb1, Btbd3, Slco3a1, Gns, Hivep3, Eno1, Neurl1b, Dleu7, Pik3ap1, Ift25, Pebp1, Pak3, Cadm1, Farp1, Grik2, Hnf1a,
Gap43, Tle4, Rai14, Sh2d4a, Plscr4, Fzd2, Arhgap10, Arhgap21, Asah2, Mb21d2, Ntm, Apba2, Pfkm, Rev3l, Nfyc, Jrkl, Dppa3, Kif1b, Grxcr2, Atp6v1g1, Ptma, Cnot4, Cyp7b1, Cacng3, Ambra1, Snrpb,
Osr1, Poll, Ddhd1, Lyzl6, C6, Prkaa2, Cndp1, Snx19, Snta1, Slc29a3, Psmd6, Clvs1, Kirrel3, Slc4a3, Neil3, Fastkd2, Prkab2, Pde6a, Zfat, Efr3a, Serinc5, Ncs1, Trib2, Cpped1, Nmbr,
Atoh8, H6pd, Gpr63, Txndc17, Hs3st1, Ptp4a1, Pacsin2, Pomc, Ctbp2, Pgm2, Erc2, Prkcz, Runx1, Musk, Oma1, Cables1, Dusp4, Il22ra1, Nrbp2, Tbl1xr1, Col5a2, Stam, Ubp1, Itga1, Pigk,
Fchsd2, Sdr16c5, Cldn22, Itfg1, Cacna1d, Mis18bp1, Nrsn1, Abcd2, Nr2f1, Plk4, Derl1, Invs, Sgms2, Foxp1, Mon1b, Cd79b, Tcf7l2, Ntsr1, Csnk1g3, Dusp10, Clcn3, Zeb1, Ddx6, Nr3c1, Ppp1r3c,
Cep97, Mc2r, Basp1, Nek7, Nes, Rnf139, Sh2b3, Kif3c, Samd4, Sema5b, Dusp16, Atp9b, Oxr1, Col5a3, Thrsp, Hexa, Bcl11a, Specc1, Hrh1, Arid1a, Sntb1, Tppp, Soat1, Dlg1, Fermt2,
Fshr, Spry2, Hook1, Trim45, Pde1c, Hipk2, Adora1, Ldhal6b, Arl6ip6, Trpc7, Ccdc7a, Postn, Kat6a, Oxgr1, Asap1, Sarnp, Magi1, Shisa2, Actl6a, Rp9, App, Wdr75, Tjp1, Kcna4, Cdh2,
Zdhhc14, Tsc22d2, Apba1, Pcsk6, Myot, Utp18, Elfn1, P2ry12, Dgki, Bub3, Hibadh, Thsd7a, Wdr1, Rit1, Nedd1, Ripk2, Bzw1, Flrt2, Nbn, Slc25a17, B3gat1, Tmem168, Plxdc2, Kcnj5, Tnnt2,
Prok2, Ppp2r2b, Birc2, Arhgef3, Qrfp, Myt1, Dpysl3, Hdgfl1, Cerk, St6galnac3, Csmd1, B3galt2, Syn2, Cdkn1a, Ranbp6, Phtf2, Exoc4, Mapk3, Npffr2, Plb1, Trib1, Sema6d, Orc4, Lrrc66, Fgf1,
Itpk1, Atl1, Ppp6c, Arhgap18, Ap3b1, Mapre1, Trim2, Pnoc, Orc5, Ank3, Rab18, Fign, Btd, Tnni1, Galc, Afg2b, Gsta5, Notch2, Ihh, Aff3, Ahi1, Pias2, Nudt2, Epha7, Cdca7l,
Dmap1, Grb14, Col9a1, Cask, Usp29, Pcgf3, Hook3, Dync1i1, Med13, Gmds, Plekhg1, Traf3ip2, Capn5, Shq1, Strn3, Rdx, Dnajb9, Cth, Hus1b, Lrrfip2, Lmbrd1, Col8a1, Ramp1, Il1rapl2, Lgr4,
Ogfrl1, Pcsk9, Arl6ip5, Man2a1, Dbx1, Cdk4, Odc1, Psme4, Lmx1a, Kcnh5, Suclg2, Phtf1, Frmd8, Dym, Pi4kb, Stmn4, Ptprk, Ido1, Grid2, Rpa1, Meis2, TP63, Imp4, Bin1, Htt,
Mgat4a, Il21, Herc2, Rnf144a, Tmem53, Mybpc3, Slc32a1, Meig1, Kif9, Mccc2, Sucnr1, Ehf, Rbm22, Avpr1a, Flcn, Akap11, Slc30a9, Cdh8, Atoh1, Ftmt, Lipi, Abcc5, Ppp3r1, Igsf11, Chmp6,
Oxa1l, Ptpro, Nubpl, Grik1, Golim4, Atp1b3, Fancc, Pkn2, Sema3c, Fgfbp1, Neurod1, Emilin3, Reln, Robo1, Adamts9, Rap2b, Fgfr2, Rab3ip, Mapk6, Wscd1, Tg, Grm7, Stx6, St6gal1, Btbd7,
Slitrk6, Dusp26, Egln3, Usp15, Gemin8, Rassf3, Lrp1b, Slc4a7, Akna, Lipa, Nkx6-2, Aqp11, Itpr2, Pid1, Zhx3, Fnta, Phf11, Myl2, Dock1, Trim44, Mgst2, Rab7, Spata13, Grm5, Usp46,
S100a16, Jkamp, Grk5, Ror1, Etv6, Fam98a, Aoah, Hs2st1, Atf7, Fah, Ppwd1, Cacybp, Nubp1, Nme7, Zc3h15, Sox2, Tmem87b, Galnt3, Slc38a6, Wars2, Rab28, Rgs9, Gipc2, Tprg1, Tmem18,
Mxd1, Rab11fip2, Npepps, Lrrc17, Emb, Isl1, Tmem132b, Stam2, Ctnna1, Galnt7, Ets1, Ednrb, Mob2, Prss23, Fzd8, Fam178b, Fnbp1, Ndst4, Smcr8, Slc24a5, Atp6v1h, Lgals9, Scin, Sel1l, Fabp6,
Gk2, Ccdc28a, Gdpd1, Mtap, Siah2, Cfl2, Akap12, Spry1, Layn, Nedd4l, Pabpc6, Serpinc1, Trmt5, Erc1, Nup155, Tyrp1, Ppp1r14c, Hira, Snx30, Usp40, Grhl2, Arrdc4, Ift43, Igsf3, Bdh2,
Cul3, Acss3, Nod1, Taf13, Tpcn1, Nlgn1, Nav3, Dstyk, Pcgf5, Fam135a, Spp2, Tnrc6b, Vcf1, Bet1, Nox3, Usp54, Dock6, Rpl32, Mllt10, Dhx36, Arhgef2, Lrrtm3, Nek11, Nit2, Map2k4,
Igfbp3, Mcfd2, Spg7, Pias1, Ndufb4, Sox11, Sesn3, Hemk2, Btla, Slc24a1, Alkbh3, Ank, Slc1a3, Btg1, Ublcp1, Perp, Cgnl1, Zbtb20, Cldn14, Npvf, Serpind1, Vim, Nr5a2, Ptprn2, Rab12,
Cd5l, Ndufc2, Nxph1, Irx5, Ctnna2, Ncoa2, Fbxo11, Trim24, Abca5, Samd5, Rtn4, Robo2, Mei4, Rnf141, Mtf2, Actr3b, Plcb4, Mllt3, Aco2, Fbn2, Emx2, Cat, Myocd, Gnb2, Lrrk1,
Ddx51, Tcf12, G2e3, Plk1, Clvs2, Nf2, Fam107b, Gsn, Moap1, Gabrb1, Rnd3, Map1b, Nphp3, Cntln, Stk40, Bend6, Cpne4, Nacc1, R3hdm1, Ctxn3, Impg1, Dusp6, Pou3f2, Gorab, Cdk19,
Lmna, Kdm4c, Hes7, Azi2, Ckap2, Rcbtb2, Nckipsd, Foxb1, Bend5, Vps37b, Cradd, Btbd16, Kcng1, Wipi1, Epn2, Pmfbp1, Lgals3, Rin2, Rbp7, Kif16b, Hspbp1, Prr5l, Meis1, Trpc4ap, Ppp1r2,
Cadm2, Capn13, Runx1t1, Nav2, Ppp2r3a, Erbb4, Slitrk5, Hsf2, Xrn2, Ptpra, Mme, Lmo4, Sh3bp4, Rfx3, Bach1, Bcat1, Smoc2, Lrrc32, Pld1, Snca, Rnf38, Map3k4, Zcchc24, Sub1, Adck1,
Osmr, Tmem182, Myc, Sh2d4b, Gdap2, Il1b, Slfnl1, E2f3, Ppargc1a, Pgr, Abtb2, Cdh6, Rbm25, Wdr7, Actg1, Slc30a4, Gpr87, Zar1, Fam53b, Gatad2b, Dcx, Phf20, Fbxo33, Neu4, Arpp21,
Irx4, E2f6, Cyp1b1, Phyhipl, Uchl1, Med27, Thy1, Palmd, Ybx1, Dmd, Mocs1, Tmem17, Angpt2, Actr6, Gabpa, Tmem212, Adar, Rps3a1, Mrps27, Tmed10, Mthfd1l, Mab21l2, Ccnd2, Bclaf1, Wdr72,
Dscaml1, Spesp1, Lipc, Bcas2, Vta1, Ccdc85a, Dnajc27, Stim2, Trpm8, Pdcd6ip, Frs3, Angptl2, Col4a1, Nuak2, Znrf2, Ivns1abp, Elovl5, Ppat, Foxo1, Bmp2, Pacrg, Frmd4a, Slc35f1, Klhl1, Nap1l4,
Lgmn, Tax1bp1, Pkn1, Arhgap39, Vangl1, Hao1, Naa35, Sh3rf1, Lhfpl2, Gpr149, Snx2, Klf4, Cpeb4, Eif4g3, Pdha2, Slc10a2, Ranbp17, Stxbp6, Id4, Ctrb1, Frem1, Gpr85, Rpl35, Rasal2, Rap2a,
Trpm3, Plg, Cntn3, Pmm2, Dcn, Ttr, Sfxn1, Rab2a, Cdc7, Scfd1, Kcna6, Smarcal1, Fat3, Dpf3, Fkbp9, Atp2b1, Nuak1, Prpf18, Rab32, Cspg5, Glrb, Tpd52l1, Dync2h1, Srpk2, Sec23a,
Cyb5d2, Nppa, Parm1, Pik3c2g, Ociad1, Morc1, Rps29, Ppp4r2, Il12a, Gpm6b, Nf1, Mical2, Pmp2, Nsfl1c, Apc, Ppp2r2d, Prex2, Gabra4, Mtmr2, Elavl2, Guca2b, Jag1, Habp2, Stmn1, Tmtc2,
Ska3, Cyb5r2, Ubn1, Hps3, Tmprss7, Reps1, Bag3, Akap7, Nhlrc1, Tacc1, Sertad2, Mmd, Lnx1, Atg4c, Ptprt, Slc38a9, Usp6nl, Tgfbr3, Gnaq, Ankrd44, Gdf6, Tmem144, Cers3, Slc5a3, Psmd7,
Hspb1, Cntn4, Slc5a11, Rttn, Actbl2, Gulp1, Rps4l, Atg10, Abca1, Emid1, Ndufs5, Lpar4, Dnajc7, Hand2, Pik3cd, Sufu, Prnp, Hs6st2, Galr1, Zfp36l1, Fam89a, Gpr21, Itgb8, Stat3, Rapgef6,
Cnot6l, Slc25a1, Gins4, Tekt3, Kcnk1, Adcy5, Panx1, Eif1b, Dlg2, Eea1, Pls1, Npm2, Med28, Tanc2, Faim, Txlnb, Klf12, Egr3, Polr3b, Gng10, Ascl1, Snx7, Tdo2, Phc3, Tbx20,
Khdrbs3, Klf7, Slc22a23, Calu, Clec9a, Aven, Zic1, Tet1, Trdn, Ikzf2, Mrpl3, Itgal, Numb, Creb1, Fzd4, Cga, Vamp8, Chd2, Ldb2, Ppp2r2a, Rragc, St8sia4, Asrgl1, Tmem38b, Hormad2,
Ptprm, Hsbp1, Trank1, Hnrnpk, Terf2ip, Ahr, Sos1, Plcb1, Epha3, Lrrc57, Unc5d, Dclk1, Dynlrb2, Snx27, Hhip, Vrk1, Tgfa, Ier5, Klhl24, Sclt1, Gnaz, Mstn, Slc7a2, Bcl2l11, Slit3,
Arid3b, Snx15, Nup160, Ppp2r5e, Stk32a, Plcl1, Zkscan1, Sox6, Mapk1, Hdac2, Asb5, Larp6, Mobp, Wdfy2, Lrrc8d, Elovl6, Txk, Relt, Hif1a, Myo7a, Ppa1, F3, Slc44a1, Tspan12, Ctnnd1,
Cblb, Grap, Wnt3, Cd83, Jakmip3, Irs1, Foxn3, Dcc, CNTNAP5, Zdhhc2, Tlr3, Rit2, Slitrk1, P2ry1, Actl7b, Stradb, Ubl3, Smarca5, Ugt8a, Sema5a, Sppl2b, Mbp, Eif3i, Cox6c, Strn,
Rab3c, Ptn, Xrcc4, Scyl3, Abhd12, Mkln1, Cdk20, Gab1, Thnsl1, Ptbp2, Nsun7, Coxfa4, Cog1, Dpp6, Ostf1, Dap, Gab2, Arhgap28, Chrna7, Pptc7, B9d1, Pnp, Calcb, Kcnn2, Ubtd1,
Sqle, Tcp11l1, Sntg1, Tgfb2, Tm2d1, Nkain3, Cdv3, Hipk3, Fbxl17, Add3, Fga, Card6, Tgif1, Lingo1, Btbd9, Xkr5, Htr1b, Pon2, Foxq1, Gphb5, Stx8, Extl3, Napepld, Pcdh9, Il18bp,
Insc, Kank1, Kcnk9, Slc30a5, Gtf2b, Id2, Srgap2, Csrp1, Rgr, Nppb, Pkig, Nrp2, Map2, Trim52, Rybp, Trpm1, Rell1, Il1rap, Dpysl2, Rabgap1l, Stard13, Cpn1, Dab2, Kif20b, C1qtnf7,
Slc37a1, Epb41l4a, Rbks, Acads, Twist2, Ctif, Papss1, Phf14, Lrrc55, Ccp110, Ift74, Nfasc, Sgcd, Epha4, Map4k5, Fem1b, Pfkfb3, Tmprss15, Ndufv2, Sgk1, Arhgef12, Stox2, Kcna3, Lrrn1, Tmod2,
Ppp2r5a, Trh, Cttnbp2, Itga8, Mpdz, Zranb2, Agmo, Spaca1, Btg3, Atf1, Arhgap26, Tle3, Commd10, Vwc2l, Plxnd1, Prkca, Psat1, Ppp2r3c, Mbnl1, Kcnv1, Furin, Gna12, Inpp4a, Tbc1d5, Fat4,
Wnk1, Paqr5, Cd180, Pigu, Adamts1, Adamts5, Scn3a, Mbd2, Riok2, Tcf4, Golt1a, Ppp3ca, Anxa1, Dcaf10, Cdh20, Secisbp2l, Map7, Pctp, Grip1, Eps15, Crhr2, Zdhhc11, Gng13, Sdk2, Mtmr6, Chrm3,
Bnip2, Mrpl45, Atg14, Lifr, Slc39a11, Mrps23, Ehd4, Zp4-ps, Dixdc1, Dnm3, Ccdc89, Ezr, Synpr, Krtap7-1, Galnt10, Adamts3, Casp12, Cdyl, Oprd1, Tmem123, Scmh1, Klf5, Lyzl1, Vps45, Htr1a,
Lzic, Vps54, Prrx1, Pter, Plxdc1, Paxip1, Ptk2, Kcnh8, Katnal1, Reck, Eif2b2, Gimap5, Gbx2, Prg4, Sftpd, Lrrc4c, Dcun1d4, Cldn11, Arhgap22, Mbnl2, Nfia, Nell2, Tubb6, Gpr151, Lasp1,
Cntnap4, Ppp1r9a, Ninj1, Man1a2, Acap2, Asz1, Slco4c1, Acsl1, Alox5, Met, Bpgm

Set: SMARCA4 23332759 ChIP-Seq OLIGODENDROCYTES Mouse
Study: PMID:23332759
